GO term: rRNA pseudouridine synthase activity
Species: Aspergillus nidulans FGSC A4
Database: Gene Ontology annotations
Description: Catalysis of the reaction: a uridine in rRNA = a pseudouridine in rRNA. Conversion of uridine in an rRNA molecule to pseudouridine by rotation of the C1'-N-1 glycosidic bond of uridine in RNA to a C1'-C5.
Identifier: GO:0120159
Parent terms: is a pseudouridine synthase activity; is a catalytic activity, acting on RNA
Aspect: molecular function
Evidence codes: IEA electronic annotation

Genes annotated directly (1):
- cbf5 (pseudouridine synthase swoC): enables, IEA
